Organism: Homo sapiens
Source: Probes & Drugs

Targets (4):
- JAK2 (Janus kinase 2): inhibitor; biochemical pActivity 7.17
- TYK2 (tyrosine kinase 2): inhibitor; biochemical pActivity 6.66
- JAK1 (Janus kinase 1): inhibitor, modulator; biochemical pActivity 8.18; drug target
- JAK3 (Janus kinase 3): inhibitor; biochemical pActivity 6.39

Compound: SOLCITINIB
